Organism: Bos taurus
Source: Gene Ontology annotations
Aspect: molecular function
Evidence codes: IEA electronic annotation

Genes annotated directly (1):
- LIN7A (lin-7 homolog A, crumbs cell polarity complex component): enables, IEA

GO term: L27 domain binding
Binding to a L27 domain of a protein. L27 is composed of conserved negatively charged amino acids and a conserved aromatic amino acid. L27 domains can assemble proteins involved in signaling and establishment and maintenance of cell polarity into complexes by interacting in a heterodimeric manner.
Identifier: GO:0097016
Parent terms: is a protein domain specific binding
